Relations of Homo sapiens DCHS2 in curated interaction databases, through Pathway Commons

DCHS2 interacts with COPS5 (IntAct/BioGRID) [PMID 21145461]; DYRK1A (IntAct) [PMID 35914814].